Relations of Homo sapiens VPS52 in MSigDB transcription factor motif sets, through Pathway Commons

VPS52 has its expression controlled by ELK1; ETS1; FOXF2; GABPA; GABPB1; GABPB2; MYOD1.